Disease: respiratory system disease
Species: Xenopus tropicalis
Database: Alliance of Genome Resources disease annotations
Description: A disease of anatomical entity that located in the respiratory system which extends from the nasal sinuses to the diaphragm.
Identifier: DOID:1579
Synonyms: respiratory disease; respiratory system diseases
Parent terms: is a thoracic disease
Child terms with annotated genes: lower respiratory tract disease (1305); respiratory allergy (427); autosomal recessive cutis laxa type IC (1); asphyxia neonatorum (13); tracheal disease (19); influenza (50); actinomycosis (1); Ciliary Motility Disorders (67); Respiratory Tract Fistula (14); Respiratory Tract Neoplasms (539); Respiration Disorders (182); Respiratory System Abnormalities (24); Respiratory Tract Infections (360); upper respiratory tract disease (308)
Further genes annotated only to more specific terms: 1434
Evidence codes: IEA electronic annotation

Associated genes (39):
- il6r (interleukin 6 receptor): implicated via orthology, IEA based on IL6R (Hsa)
- fcrla (high affinity immunoglobulin gamma Fc receptor I): implicated via orthology, IEA based on FCGR2A (Hsa)
- tardbp (TAR DNA binding protein): implicated via orthology, IEA based on Tardbp (Rno)
- LOC100485927 (toll-like receptor 2 type-2): marker via orthology, IEA based on TLR2 (Hsa)
- ace (angiotensin I converting enzyme): implicated via orthology, IEA based on ACE (Hsa)
- il16 (interleukin 16): marker via orthology, IEA based on IL16 (Hsa)
- XB5960289 (provisional ortholog of Fc receptor like 4): implicated via orthology, IEA based on FCGR2A (Hsa)
- LOC116406860 (Fc receptor-like protein 3): implicated via orthology, IEA based on FCGR2A (Hsa)
- tlr2 (toll like receptor 2): marker via orthology, IEA based on TLR2 (Hsa)
- LOC116406858 (high affinity immunoglobulin gamma Fc receptor I-like): implicated via orthology, IEA based on FCGR2A (Hsa)
- mhc1-uaa (major histocompatibility complex, class I, UA alpha chain): implicated via orthology, IEA based on HLA-G (Hsa)
- sftpa (surfactant, pulmonary-associated protein A): implicated via orthology, IEA based on SFTPA1 (Hsa)
- edn1 (endothelin 1): marker via orthology, IEA based on EDN1 (Hsa)
- tnf (tumor necrosis factor): marker via orthology, IEA based on TNF (Hsa)
- mme (membrane metalloendopeptidase): implicated via orthology, IEA based on MME (Hsa)
- trpa1 (transient receptor potential cation channel, subfamily A, member 1): implicated via orthology, IEA based on Trpa1 (Rno)
- bdnf (brain-derived neurotrophic factor): marker via orthology, IEA based on BDNF (Hsa)
- gata1 (GATA binding protein 1): marker via orthology, IEA based on GATA1 (Hsa)
- mx1 (MX dynamin-like GTPase 1): marker via orthology, IEA based on MX1 (Hsa)
- vdr (vitamin D receptor): implicated via orthology, IEA based on VDR (Hsa)
- bdkrb2 (bradykinin receptor B2): implicated via orthology, IEA based on BDKRB2 (Hsa)
- LOC100490385 (glutathione S-transferase P 1): implicated via orthology, IEA based on GSTP1 (Hsa)
- ptger3 (prostaglandin E receptor 3): implicated via orthology, IEA based on PTGER3 (Hsa)
- LOC101730710 (glutathione S-transferase P 1): implicated via orthology, IEA based on GSTP1 (Hsa)
- clasp1 (cytoplasmic linker associated protein 1): implicated via orthology, IEA based on CLASP1 (Hsa)
- cysltr1 (cysteinyl leukotriene receptor 1): implicated via orthology, IEA based on Cysltr1 (Rno)
- LOC100494460 (Fc receptor-like protein 2): implicated via orthology, IEA based on FCGR2A (Hsa)
- fcgr1 (Fc receptor, IgG, high affinity I): implicated via orthology, IEA based on FCGR2A (Hsa)
- f5 (coagulation factor V (proaccelerin, labile factor)): implicated via orthology, IEA based on F5 (Hsa)
- mbl2 (mannose binding lectin 2): implicated via orthology, IEA based on MBL2 (Hsa)
- LOC100494132 (Fc receptor-like protein 6): implicated via orthology, IEA based on FCGR2A (Hsa)
- tph2 (tryptophan hydroxylase 2): implicated via orthology, IEA based on Tph2 (Rno)
- mhc1-uca (major histocompatibility complex, class 1, UC alpha chain): implicated via orthology, IEA based on HLA-G (Hsa)
- trpv1 (transient receptor potential cation channel, subfamily V, member 1): implicated via orthology, IEA based on Trpv1 (Rno)
- hmox1 (heme oxygenase 1): marker via orthology, IEA based on Hmox1 (Rno)
- ptgs2 (prostaglandin-endoperoxide synthase 2): implicated via orthology, IEA based on PTGS2 (Hsa)
- ephx1 (epoxide hydrolase 1, microsomal (xenobiotic)): implicated via orthology, IEA based on EPHX1 (Hsa)
- fcrlb (Fc receptor like B): implicated via orthology, IEA based on FCGR2A (Hsa)
- LOC105946059 (epoxide hydrolase 1): implicated via orthology, IEA based on EPHX1 (Hsa)
